# GGAAGAC

Organism: Sus scrofa
Source: miEAA, miRBase Seed family mature

microRNAs (1):
- ssc-miR-7-5p
